ESYT1
Homo sapiens, miEAA, miRTarBase mature

microRNAs (73):
- hsa-miR-1-3p
- hsa-miR-10b-5p
- hsa-miR-1224-5p
- hsa-miR-124-3p
- hsa-miR-1296-3p
- hsa-miR-1323
- hsa-miR-1468-3p
- hsa-miR-193b-3p
- hsa-miR-194-3p
- hsa-miR-19a-3p
- hsa-miR-19b-3p
- hsa-miR-296-3p
- hsa-miR-30a-3p
- hsa-miR-30c-5p
- hsa-miR-30d-3p
- hsa-miR-30e-3p
- hsa-miR-3144-5p
- hsa-miR-3191-3p
- hsa-miR-3654
- hsa-miR-3915
- hsa-miR-4436a
- hsa-miR-4652-5p
- hsa-miR-4689
- hsa-miR-4751
- hsa-miR-491-5p
- hsa-miR-5000-3p
- hsa-miR-5004-5p
- hsa-miR-548a-3p
- hsa-miR-548a-5p
- hsa-miR-548ab
- hsa-miR-548ad-5p
- hsa-miR-548ae-5p
- hsa-miR-548aj-5p
- hsa-miR-548ak
- hsa-miR-548am-5p
- hsa-miR-548ap-5p
- hsa-miR-548aq-5p
- hsa-miR-548ar-3p
- hsa-miR-548ar-5p
- hsa-miR-548as-5p
- hsa-miR-548au-5p
- hsa-miR-548av-5p
- hsa-miR-548aw
- hsa-miR-548ay-5p
- hsa-miR-548az-3p
- hsa-miR-548b-5p
- hsa-miR-548bb-5p
- hsa-miR-548c-5p
- hsa-miR-548d-5p
- hsa-miR-548e-3p
- hsa-miR-548f-3p
- hsa-miR-548f-5p
- hsa-miR-548g-3p
- hsa-miR-548g-5p
- hsa-miR-548h-5p
- hsa-miR-548i
- hsa-miR-548j-5p
- hsa-miR-548k
- hsa-miR-548l
- hsa-miR-548o-3p
- hsa-miR-548o-5p
- hsa-miR-548w
- hsa-miR-548x-5p
- hsa-miR-548y
- hsa-miR-559
- hsa-miR-571
- hsa-miR-624-5p
- hsa-miR-6810-5p
- hsa-miR-6823-5p
- hsa-miR-6847-5p
- hsa-miR-6858-5p
- hsa-miR-7150
- hsa-miR-8054
